Transcription factor: Hmr (Hybrid male rescue)
Species: Drosophila melanogaster
Database: TFLink, small- and large-scale evidence

Targets (466):
4E-T, ABCD, Actbeta, Afti, AGO3, Alg-2, alpha-Cat, alpha-Est10, Ank, anne, apolpp, apt, apt-RB, Arf4, ArgRS-m, Arl4, Asator, ATP8B, Atpalpha, ATPsynbeta, ATPsynC, ATPsynE, Atxn7, B52, BCAS2,
BcDNA.LD22679, BckdhB, ben, beta-PheRS, BG:DS00941.11, bs, Bug22, Cadps, Cals, CaMKI, CaMKII, capu, Cdk1, CG10249-RJ, CG10395, CG10465, CG10527, CG11044, CG11076, CG11360, CG11608, CG11608-RA, CG11714, CG11882, CG11883,
CG12054, CG12057, CG12115, CG12237, CG12547, CG12567, CG12567-RC, CG12567-RE, CG12768, CG13045, CG13077, CG13248, CG13252, CG1344, CG13707, CG13994, CG1416, CG14235-RA, CG14464, CG14609, CG14647, CG15024, CG15209, CG15514, CG15629,
CG15754, CG15754-RA, CG17145, CG17337-RA, CG17375, CG17375-RA, CG17454-RA, CG17490, CG17494-RB, CG17544, CG17691-RA, CG17691-RE, CG17691-RG, CG17883, CG1809, CG1812, CG18428, CG18428-RA, CG18622, CG2698, CG3009, CG30377, CG30377-RA, CG3104, CG31626,
CG31626-RB, CG31720-RA, CG31821, CG3198, CG31998, CG31998-RA, CG32016-RC, CG32017, CG32301, CG32301-RC, CG32440, CG32547, CG33047, CG33170, CG33170-RA, CG33217, CG33453, CG33494, CG33932, CG33977-RA, CG34210, CG34284, CG34284-RA, CG34299, CG3603,
CG3626, CG3651, CG3764, CG3902, CG3918, CG40045, CG40045-RA, CG40191, CG40191-RB, CG40439, CG40451-RA, CG41099, CG41128, CG41378, CG41378-RA, CG41623-RA, CG42340, CG42524, CG42550-RA, CG42711, CG42714, CG42775-RA, CG4294, CG44245, CG4459,
CG4476, CG4598, CG46320, CG4927, CG4972, CG5056, CG5535, CG5611, CG5639, CG5676, CG5708, CG5885, CG6421, CG6428, CG6429, CG6878, CG6933, CG7049, CG7460, CG7582, CG7647, CG8034, CG8249, CG8661, CG9480,
CG9577, chas, chn, CIA30, cib, CkIIalpha, Cln7, ClpP, Cndp2, Cnx99A, COX5A, COX6B, COX7AL2, Crk, CSN8, cta, CtsL4, CycK, Cyp1, Cyt-b5, d4, Dbp80, Desat1, dia, didum,
didum-RC, Dp1, dpa, Dph4, Dpm3, Drat, Dyrk3, E(bx), E(spl)mbeta-HLH, Eb1, Eb1-RA, Eb1-RF, eEF1alpha1, eEF1delta, eEF5, eIF4B, eIF4EHP, eIF4G1, emp, enok, enok-RA, Eph, Eph-RC, Ephrin, eRF3,
esn, ey, Fatp3, Fis1, fs(1)h, Fuca, Gdap2, gek, Gen, Gga, glo, Glycogenin-RB, Gprk1, Graf, gukh, gus, gw, Gycalpha99B, Gyg, Haspin, Hcf, Hers, hiw, Hmgcr, Hnf4,
Hr39, Hrb87F, hrm, Hsc70-4, imd, IntS12, IntS3, Ip259, Irc, Kank, kay, Kif3C, Kmn2, l(1)G0320, l(2)gl, l(3)80Fg, l(3)80Fj, Lac, Lamp1, Lcp2, Lcp3, Lectin-galC1, Lerp, Lerp-RA, Liprin-gamma,
LRR, lt, LysB, Maf1, Mcm6, me31B, MED21, MED26, Megf8, mei-W68, Mes2, MFS10, MFS17, milt, Mmp1, Mmp1-RC, Mmp1-RD, mRpL3, mRpS5, mRpS7, mt:ATPase6, mt:CoIII, mt:ND5, mthl14, mthl15,
Mtl, myo, mys, ND-49, ND-51, ND-AGGG, ND-B18, Nedd4, Nelf-E, Nepl8, Nipped-A, Nipped-B, Not1, Not1-RE, Not3, Np, Npc1a, Nubpl, Obp56b, Orct2, Osi2, ova, pan, par-1, Parp1,
path, Pax, Pax-RF, Pcyt1, Pde8, Pglym78, Phf7, pho, pie, PIP4K, Pkc98E, PlexA, plexA-RB, PlexB, PMCA, Polr2I, ppk29, pre-mod(mdg4)-AB, pre-mod(mdg4)-AD, pre-mod(mdg4)-AE, pre-mod(mdg4)-C, pre-mod(mdg4)-E, pre-mod(mdg4)-U, pre-mod(mdg4)-V, pre-mod(mdg4)-W,
pre-mod(mdg4)-X, pre-mod(mdg4)-Y, Prosalpha6, ps, ps-RK, Ptp69D, pum, Rad23, Ranbp16, REPTOR-BP, Rh5, rho-6, rho-6-RB, RhoGAP19D, RhoGEF3, Ripalpha, rl, RNASEK, Rnf11, ro, RpL10, RpL13A, RpL14, RpL15, RpL21,
RpL23A, RpL26, RpL36A, RpL38, RpL4, RpL5, RpL7, Rpn9, Rpp20, RpS13, RpS15, RpS16, RpS21, RpS27A, RpS28b, RpS3A, RpS8, Rsf1, sals, Sar1, SC35, SC35-RB, scny, sd, Sec61beta,
Sec61gamma, sei, Set1, Sf3a1, Sfxn2, shps, Shrm, sif, Slip1, Slmap, SLO2, Slu7, SmD1, snRNP-U1-C, Sox102F, SP1173, Spec2, Spf30, Spf45, spir, spn-B, Sqor, Srp54k, step, Stlk,
Su(var)2-HP2, sxc, T48, Tapdelta, Tb, tefu, TER94, TfIIB, TfIIFbeta, Thor, Tif-IA, Tim17b, Tim23, toc, toc-RF, Treh, Tsp42Ed, Tsp42Ee, tsr, Ttd14, tun, Ugt303B2, Ugt316A1, unc-13, unc-13-RB,
unc-13-RC, UQCR-11, Usp14, vari, vari-RB, vlc, Vps11, vri, vtd, vtd-RA, WASp, Wdfy2, wgn, Yeti, Zip102B, Zyx
